# L-mannitol derivative

Organism: Homo sapiens
Source: Probes & Drugs

Targets (4):
- CTSD (cathepsin D): biochemical pActivity 5.52
- PMII: biochemical pActivity 5.82
- PMIV: biochemical pActivity 6.32
- PMI: biochemical pActivity 5.74
